TBX4 (T-box transcription factor 4)
Homo sapiens, ChEA3 tissue library, urinary

Content: genes co-expressed with the factor in samples of this tissue

Co-expressed genes (300):
RP11-294O2.1, PNLIPRP1, CCL16, SYNPO2L, SYT5, TMEM78, TM2D1, RP5-961K14.2, EXD1, KCNK6, PHC3, RP11-820K3.3, PAPOLG, RP11-382D8.5, IRGM, DGKB, ISLR2, RD3, PNLIPP1, TERB2, C15orf40, DAPK2, ZNF713, C9orf85, FBXL20,
KAT7, YWHAQP5, CCDC38, ARHGAP42P4, UBE2L5, AC005176.2, LETM2, TYW5, CD22, NUP210L, SLC35E3, EIF3EP2, GREB1, YIPF4, AL360294.1, FAM131A, TRAPPC2, FUT2BP, GABPB2, LRIG2, ZNF891, LEP, USP4, ST7L, FSD2,
IFT20, AGO3, ASB18, KLHL33, VENTXP4, RP11-44F14.1, AC007325.1, DZANK1, AC110926.4, ATXN2, GATAD1, LPO, TSLIG1, RP11-1016B18.1, AC009967.3, RP5-966M1.4, CA5A, PMCHL1, AC010287.1, TSPAN10, PSMD10P2, RP11-229P13.2, METTL2B, ANKLE2, RFWD3,
FRMPD3, LRRC36, RP11-333E13.4, RP11-483G21.3, CFAP97D1, VTI1A, TVP23C, PLA2G2C, PRORSD1P, AP1M1, ITGB1BP2, FLJ42102, THAP6, CHST12, PPP1R27, RP11-597D13.7, MDM4, RPS6P20, MTND2P12, ZNF7, AC092933.4, NIM1K, AP006285.1, AP006285.2, ZBTB8A,
CTD-2349B8.1, RP11-77H9.1, RP11-597G23.1, PEX26, POMT2, LAT2, IL40, RAD54L2, RP4-675G8.3, HIF1AN, CSF2RA, FANCD2OS, ZNF383, AC027612.3, DUSP28, ESCO1, AC083899.1, HAMP, ORAI2, AMD1P4, SPATA31C1, KLF2P4, EPB41L4A, STRC, CYB561A3,
AC068044.1, ARHGAP42P5, AC156455.2, CTD-3006G17.2, PRR27, TMPRSS7, GRM6, INPP5B, IDO2, RPL21P135, CCDC158, SPRYD4, RP4-701O16.5, PDILT, CTSLP2, PRND, ATP6V0A2, ZNF445, MTND1P10, DCAF4L1, RPL7AP65, IZUMO1, ZNF639, LDB3, CTD-2245F17.3,
ADGRD2, SLC36A3, RP3-509I19.1, RSPH10B2, SLC9B1, CICP23, AC006509.7, RP11-606M12.1, SLC25A41, HEATR9, WDR73, HERC2, PTBP2, TRIM72, HERC2P4, APOC1P1, PCSK7, ETF1P2, CEP19, GATD1, RASGRP3, AC016712.1, ZNF382, RP5-859M6.1, RPP14,
CABP4, LRRC37A5P, ZIM3, ZNF674, TNFRSF9, INTS4, TMEM68, NT5DC3, LRP2BP, RP11-286N22.8, CIBAR1P2, DDX43P1, SPACA7, FCAR, RP11-449H3.1, MORN3, STMND1, DRC8, PRR23C, PLA2G2D, TMEM145, AC111200.2, PLCXD1, RP11-1348G14.1, ZNF766,
TBXA2R, LARP1BP1, ZBTB25, MAP3K19, AACS, SLC25A16, CRIPTOP6, NANOG, LY6G5C, ZBTB8B, SAR1B, MYL10, RP11-347J14.4, EEF1A1P40, ATP6V0CP1, MYCBPAP, TRIM73, RP11-401N16.2, NOL9, ING5, ARL5C, TMEM45A, RP1-258N20.3, BTN2A3P, TRIM61,
FAM177A1, TCEANC, VHLL, PRAM1, GFI1B, TBC1D27P, TAF1L, RP11-34P1.1, DNAL1, RP3-499B10.3, GMEB1, C3orf70, PADI4, BRDT, SIGLEC10, RSPH3, ZNF599, KRT8P29, RAD51D, NICN1, RP11-503N18.5, TAF8, SLC25A34, NCBP3, GCNA,
NPAP1P3, RPS6KB1, AC105339.1, NEK8, RP11-266I3.1, SH2D3A, ABCB9, IZUMO2, ST3GAL2, PSTK, DNAAF6, MAGEB10, CIART, RBBP4P4, EXOSC6, FCRL2, RP11-490K7.4, SPP2, BTBD18, CRX, DDX17, AC005086.2, BEND2, PBOV1, RABGGTB,
ZNF431, FBXO43, FTLP10, PRXL2C, AKR1D1, SETDB2, AC019109.1, NPAP1P2, BNIP3P28, LMOD3, PSPN, CDH18, AC010522.1, TRAPPC5, AC108925.1, MRLN, ART3, ZNF70, HSCB, CA6, RP11-296E7.1, COX6B2, RP11-430G17.1, SPDYE7P, DAND5
